Set: prophase
Species: Homo sapiens
Database: Harmonizome dataset Phosphosite Textmining Biological Term Annotations
Description: The cell cycle phase which is the first stage of M phase of meiosis and mitosis and during which chromosomes condense and the two daughter centrioles and their asters migrate toward the poles of the cell. (Gene Ontology, GO_0051324)
Set type: biological term
Association: protein-biological term associations by occurrence of biological term in abstracts of publications describing phosphosite on protein
Measurement: association by text-mining

Genes (53):
- ANAPC1 (anaphase promoting complex subunit 1)
- ATM (ATM serine/threonine kinase)
- AURKC (aurora kinase C)
- BCL2 (BCL2 apoptosis regulator)
- BRCA1 (BRCA1 DNA repair associated)
- CCNB1 (cyclin B1)
- CDC25C (cell division cycle 25C)
- CDCA5 (cell division cycle associated 5)
- CDK1 (cyclin dependent kinase 1)
- CENPA (centromere protein A)
- CENPU (centromere protein U)
- CETN2 (centrin 2)
- CHEK1 (checkpoint kinase 1)
- CHEK2 (checkpoint kinase 2)
- CKAP2 (cytoskeleton associated protein 2)
- CPEB1 (cytoplasmic polyadenylation element binding protein 1)
- DCLRE1C (DNA cross-link repair 1C)
- DCTN1 (dynactin subunit 1)
- ECT2 (epithelial cell transforming 2)
- ESPL1 (extra spindle pole bodies like 1, separase)
- GOLGA2 (golgin A2)
- GORASP1 (golgi reassembly stacking protein 1)
- H1-2 (H1.2 linker histone, cluster member)
- H1-5 (H1.5 linker histone, cluster member)
- H2AC4 (H2A clustered histone 4)
- H2AX (H2A.X variant histone)
- H2BC15 (H2B clustered histone 15)
- H3-3A (H3.3 histone A)
- H3-3B (H3.3 histone B)
- H3C1 (H3 clustered histone 1)
- HAUS8 (HAUS augmin like complex subunit 8)
- INCENP (inner centromere protein)
- KIF11 (kinesin family member 11)
- KMT5A (lysine methyltransferase 5A)
- LMNB2 (lamin B2)
- MTOR (mechanistic target of rapamycin kinase)
- NCAPD3 (non-SMC condensin II complex subunit D3)
- NEK9 (NIMA related kinase 9)
- NPAT (nuclear protein, coactivator of histone transcription)
- NUP98 (nucleoporin 98 and 96 precursor)
- PHF8 (PHD finger protein 8)
- PLK1 (polo like kinase 1)
- PPP1CA (protein phosphatase 1 catalytic subunit alpha)
- PPP1R2 (protein phosphatase 1 regulatory inhibitor subunit 2)
- PRKAA1 (protein kinase AMP-activated catalytic subunit alpha 1)
- SGO1 (shugoshin 1)
- STAG2 (STAG2 cohesin complex component)
- TOP2A (DNA topoisomerase II alpha)
- TP53 (tumor protein p53)
- TTK (TTK protein kinase)
- VIM (vimentin)
- WEE2 (WEE2 oocyte meiosis inhibiting kinase)
- YY1 (YY1 transcription factor)
